POU4F2 (POU class 4 homeobox 2)
Homo sapiens, ChEA3 tissue library, innate immunity

Content: genes co-expressed with the factor in samples of this tissue

Co-expressed genes (300):
CACNA1E, TEAD1, MTX3, FOXP2, SPOCK1, GRIN2D, NAP1L1P1, PLCH1, FAT1, CADM1, APBA2, RIMS1, PTPRG, ADCY6, CACNA1B, SGIP1, PCLO, ZSWIM5, NREP, PGAP4, ZNF521, TCF12, TRIM2, IFT81, SEC63,
LRFN5, ZFYVE9, CAMK2D, ZNF536, ZNF532, NSD3, STC1, AFAP1, ABI2, TKTL1, PCDHB2, GARNL3, DACT1, CXXC4, ROBO1, TMTC2, TCAF1, TSPAN6, GABRB3, DLG3, ARFGEF3, ELAVL2, TSPAN18, TMEFF2, MAGI2,
NFIB, MCF2L, FRRS1L, ADGRL3, RCN2, ADCY1, UST, CLSTN2, RFTN2, ADGRL2, NOVA1, PPFIA3, SOX4, MIR1915HG, CSNK1E, CXADR, PIP4K2B, RBFOX2, PTK2, RND3, PSIP1, SOX11, TSPYL4, NLGN1, KIAA0408,
KIAA1549, CDH10, ELAPOR2, BICD1, BRD3OS, CD24, WASF1, NR2F2, SCD5, DBN1, CHRM3, CSRNP3, CHGB, NUDT3, GPC2, GABRA2, GRIA4, ATCAY, POU3F2, PTPRN2, SCN3A, GPM6B, NEO1, NCKAP1, AGAP1,
PPP2R2B, PYGO1, DCX, ZIC5, DZIP1, BSN, PFN2, ARHGEF9, PCDHGC3, IRS1, ARL10, PPFIA4, MAPK10, RP3-403A15.5, SERTAD4, SOBP, MAP6, PAK3, ST8SIA1, FAM171B, RGMB, LIPG, DLG5, TTC3P1, SOX9,
PCDHB5, KIF3A, SNAP91, CPLX2, WNT3, NAP1L3, SEMA6A, PNMA2, PPFIA2, ADGRA3, ATP9A, FAM184A, ZIC1, LMX1B, MAP2, SDK1, MAGI1, THSD7A, DACH1, GPM6A, RUNX1T1, ZNF711, CDH2, CACHD1, SCN3B,
CHL1, SCHIP1, VANGL2, PCDH7, ROBO2, NCAM2, ANK2, KIF5C, PTPN21, CADPS, ATRX, DPP10, SGCB, WNK3, PHF21B, C1orf226, NLGN3, FEZ1, TUSC3, PIK3R3, EBF2, NOVA2, NLGN4X, SLC10A4, PCDH10,
MLF1, PAX3, TFAP2B, KIAA1549L, POU3F4, DDAH1, FSTL5, ZIC2, FNBP1L, RFX4, PREPL, CAP2, CNR1, NAP1L1, RNF157, GRIA3, DLG2, PCYT1B, TMEFF1, GPR173, SV2A, EIF4G3, SLC35F1, MAGEF1, CASTOR3P,
LRRC4C, CNTN1, MYH10, NOL4, ZFHX4, IFT38, GAREM1, LRATD1, ASXL3, SYT13, RP11-382A20.3, IRX2, CRMP1, ST8SIA2, CBX5, ADGRB3, KLF7, RAB6B, RCN1, NCAN, IGDCC4, MORN4, PDZRN3, CORO2B, DHX40,
KIF21A, EPB41L5, CTNND2, POU3F3, PCDH17, MYT1L, APLP1, NMNAT2, ARK2C, EGLN1, CLVS2, PEG3, SIX2, KIF5A, MAP9, HMGN1, SMARCA1, KLHL23, RAB3C, SLC4A8, VLDLR, PAK5, CACNA2D1, E2F5, PAM,
INA, GPRASP2, ST6GAL2, TUSC1, ZIC3, GRIA1, FER, DCLK2, PCDHGB4, UNC5D, ENOX1, TAGLN3, MYEF2, SOX1, PTPRZ1, FAM171A1, NUDT11, FOXB1, SHANK2, NOS1AP, MN1, PHYHIPL, CPE, TMTC4, PTPRD,
NHLH2, PCDHA6, NALF1, MAST1, B3GALNT1, EFNB2, ASAP2, TMEM200C, LRRN3, SYT11, GRIN2B, RHOBTB3, CDK5R1, UBE2QL1, MEX3A, NTRK3, RSF1, NLGN4Y, MBOAT2, NEGR1, RFX3, AKT3, EFNB3, GPRASP3, ADAM22
